CysB-2 iModulon
Pseudomonas aeruginosa PAO1, iModulonDB, dataset precise411

Regulator: CysB or YdfF
Function: ABC transporter (Sulphur metabolism)
Category: Metal Homeostasis
Overlap with the known regulon: precision 12%, recall 54%
Method: independent component analysis of an RNA expression compendium
Expression variance explained: 2.36%

Member genes:
- atsR (PA0186): ABC transporter [Inorganic ion transport and metabolism]
- PA0191: transcriptional regulator [Transcription]
- tonB2 (PA0197): transporter TonB [Cell wall/membrane/envelope biogenesis]
- PA0201: hypothetical protein [Function unknown]
- PA0202: amidase [Translation, ribosomal structure and biogenesis]
- cysW (PA0281): sulfate transporter CysW [Inorganic ion transport and metabolism]
- cysT (PA0282): sulfate transporter CysT [Inorganic ion transport and metabolism]
- sbp (PA0283): sulfate-binding protein [Inorganic ion transport and metabolism]
- PA0284: hypothetical protein [Function unknown]
- cysP (PA1493): sulfate ABC transporter substrate-binding protein [Inorganic ion transport and metabolism]
- cysH (PA1756): phosphoadenosine phosphosulfate reductase [Amino acid transport and metabolism]
- PA1837: hypothetical protein [Function unknown]
- cysI (PA1838): sulfite reductase [Energy production and conversion]
- PA2050: RNA polymerase sigma factor [Transcription]
- PA2051: transmembrane sensor [Inorganic ion transport and metabolism]
- PA2062: pyridoxal-phosphate dependent protein [Amino acid transport and metabolism]
- PA2083: ring-hydroxylating dioxygenase subunit [Inorganic ion transport and metabolism]
- PA2086: epoxide hydrolase [Function unknown]
- PA2095: hypothetical protein
- PA2203: amino acid permease [Inorganic ion transport and metabolism]
- PA2204: ABC transporter [Amino acid transport and metabolism]
- PA2299: transcriptional regulator [Transcription]
- PA2308: ABC transporter ATP-binding protein [Inorganic ion transport and metabolism]
- PA2309: hypothetical protein [Inorganic ion transport and metabolism]
- PA2310: hypothetical protein [Secondary metabolites biosynthesis, transport, and catabolism]
- PA2311: hypothetical protein
- PA2312: transcriptional regulator [Transcription]
- PA2331: hypothetical protein [Post-translational modification, protein turnover,and chaperones]
- PA2334: transcriptional regulator [Transcription]
- PA2359: transcriptional regulator [Transcription]
- PA2594: hypothetical protein [Inorganic ion transport and metabolism]
- PA2599: hypothetical protein [Inorganic ion transport and metabolism]
- PA2600: hypothetical protein [Energy production and conversion]
- PA2602: hypothetical protein [Function unknown]
- PA2786: hypothetical protein [Signal transduction mechanisms]
- PA3443: ABC transporter permease [Inorganic ion transport and metabolism]
- PA3444: alkanesulfonate monooxygenase [Energy production and conversion]
- PA3445: hypothetical protein [Inorganic ion transport and metabolism]
- PA3446: NAD(P)H-dependent FMN reductase [Function unknown]
- PA3449: hypothetical protein [Inorganic ion transport and metabolism]
- PA3450: antioxidant protein [Post-translational modification, protein turnover,and chaperones]
- PA3931: hypothetical protein [Inorganic ion transport and metabolism]
- PA3932: transcriptional regulator [Transcription]
- PA3936: taurine ABC transporter permease [Inorganic ion transport and metabolism]
- PA3937: taurine ABC transporter ATP-binding protein [Inorganic ion transport and metabolism]
- PA3938: taurine-binding protein [Inorganic ion transport and metabolism]
- PA3939: hypothetical protein [Lipid transport and metabolism]
- PA4192: ABC transporter ATP-binding protein [Amino acid transport and metabolism]
- PA4193: ABC transporter permease [Inorganic ion transport and metabolism]
- PA4194: ABC transporter permease [Inorganic ion transport and metabolism]
- PA4195: ABC transporter [Amino acid transport and metabolism]
- cysN (PA4442): bifunctional sulfate adenylyltransferase subunit 1/adenylylsulfate kinase [Coenzyme transport and metabolism]
- cysD (PA4443): sulfate adenylyltransferase subunit 2 [Coenzyme transport and metabolism]
- PA5024: hypothetical protein [Function unknown]
- PA5102: hypothetical protein [Lipid transport and metabolism]
- PA5103: hypothetical protein [Amino acid transport and metabolism]
- PA5383: hypothetical protein [Function unknown]
